Relations of Homo sapiens GAL3ST4 in MSigDB transcription factor motif sets, through Pathway Commons

GAL3ST4 has its expression controlled by ATP12A; CUX1; FOXA1; FOXA2; FOXF2; FOXI1; FOXL1; MAFG; MAZ; NFE2L1; ONECUT1; PAX4; ZNF384.